Gene set: hsa-miR-1272
Species: Homo sapiens
Database: Harmonizome dataset TargetScan Predicted Nonconserved microRNA Targets
Description: microRNA 1272. microRNAs (miRNAs) are short (20-24 nt) non-coding RNAs that are involved in post-transcriptional regulation of gene expression in multicellular organisms by affecting both the stability and translation of mRNAs. miRNAs are transcribed by RNA polymerase II as part of capped and polyadenylated primary transcripts (pri-miRNAs) that can be either protein-coding or non-coding. The primary transcript is cleaved by the Drosha ribonuclease III enzyme to produce an approximately 70-nt stem-loop precursor miRNA (pre-miRNA), which is further cleaved by the cytoplasmic Dicer ribonuclease to generate the mature miRNA and antisense miRNA star (miRNA*) products. The mature miRNA is incorporated into a RNA-induced silencing complex (RISC), which recognizes target mRNAs through imperfect base pairing with the miRNA and most commonly results in translational inhibition or destabilization of the target mRNA. The RefSeq represents the predicted microRNA stem-loop. [provided by RefSeq, Sep 2009] (NCBI Entrez Gene Database, 100302184)
Link: http://www.targetscan.org/cgi-bin/targetscan/vert_70/targetscan.cgi?mirg=hsa-miR-1272
Set type: microRNA
Association: target gene-microRNA associations predicted using nonconserved miRNA seed sequences
Measurement: association by computational motif search

Genes (371):
KCNV1, TCF7, OPTN, PSMG2, C4BPA, IL4, SAXO6, CFAP91, SULT1C4, PDE3B, CGRRF1, ZNF813, GPR83, EIF2AK4, SP100, RBM38, SLC30A4, TENT2, EVI2A, CIBAR1, PLA2G4E, IGSF5, PCDHB16, FBN1, STOX1,
DNAJC24, DNALI1, NME1, FAM86B2, OR9Q1, ADAMDEC1, CLEC3A, MAGEB1, NAT1, PLA2G12A, PDK3, AMIGO2, VGLL3, OPN3, DCAF6, OAS3, STX11, LGALS8, BNIP2, TRIM9, LIAT1, WNT16, CISD1, THUMPD3, MS4A4A,
ZNF701, HTN1, SLC13A1, P4HA1, IFIT5, GHITM, FLT1, SKIC3, GLT8D2, ZNF236, CYP27B1, TRAF5, PRKCI, GYS2, TRAM1, FAM86B1, GAS2, C6orf120, MAP3K20, SGO1, TCTN3, SETD4, KMT5B, ZNF761, PRB1,
SRPRB, C12orf75, SPARC, TMEM215, FRMPD4, TLK1, CXCL6, BCAS2, ALOX5AP, GOLM2, GASK1B, P2RY14, LHX3, PGR, TUBGCP5, RGCC, GRIA4, SCUBE2, PPM1K, AGL, ZNF705D, SYNPR, GCNT2, RNF170, OSBPL11,
DRC11, USP33, MCOLN2, STS, OSMR, DENND2B, MAF, GATAD1, SHANK2, CD38, CALD1, VSX1, ALDH3A2, SLC19A2, CNTN3, IGF2BP3, TMEM117, CCDC102A, CNOT7, AGA, RUBCN, PRB2, GRB14, TFAP2E, PRB4,
TWSG1, TNFRSF19, KALRN, CDH6, MGAM, EIF2AK1, SMNDC1, IGFBP1, ZNF345, WDR20, ZSCAN32, TCERG1L, SLC35D1, ZCRB1, CYSLTR2, HBP1, MEIG1, ADAM9, TPT1, TM7SF3, CCN3, SUCNR1, UNC45B, SGO2, MAPKAPK3,
DCUN1D2, WDHD1, RHOBTB3, ZNF28, CDCA2, CXCL8, SYT13, SOWAHC, DMP1, DSC2, KCNIP4, OPRM1, SELENOW, CDC40, HIKESHI, PCDHB10, HACE1, LRRC59, RWDD1, SNX4, ZNF614, DNAJC6, ARHGEF39, HPCAL4, CRYZ,
USP14, GOLPH3L, SPRYD7, CLASP2, FLJ44635, JMJD6, CASP12, DYNC2LI1, QSOX2, KCNK6, PROS1, UBR3, CLIC4, GLO1, ATP2C2, NUDT19, RRM2B, SLC41A2, MAST4, TGFBR3, LIN54, TRIM5, TBCK, SLITRK6, MS4A2,
FEM1C, TXNDC15, GRM1, SLC25A31, BTN3A1, HEY1, ZMYM3, TAF5L, LAPTM5, AS3MT, DNA2, TRUB1, PDCL, PHF5A, RBM25, LYST, SLC17A8, CYBC1, MID1, CTBS, MROH9, OXGR1, BCO1, PPP3R2, ZNF281,
RALGAPA1, GEM, FGGY, ANAPC1, NLRP3, KIF24, ZNF347, HRNR, RRP15, IKBIP, ATP23, HPGDS, SYT1, SLC17A4, NTS, DNAH5, MMACHC, ADRA1A, COG5, IRS1, SYNCRIP, SLC45A2, LRAT, PCNP, CBLN4,
TVP23C, FKBP5, TVP23B, RIF1, PAN3, RGS21, PIGA, PRKAR2B, GCSAM, CEP135, AP3B1, DDTL, TOX4, NSD3, ARHGAP21, GPR137C, CEP70, CHD5, ME2, ATF6, ABI3BP, RPEL1, ARRDC4, DNAJB11, LRRFIP1,
RNF128, CCPG1, PHC3, ANKRD46, LOC100506422, CHRNB4, SACK1C, DCAF12L2, PLEKHH2, HERPUD2, SLC19A3, ZEB1, G2E3, ABCD3, BBS4, NID1, ATL2, A1CF, SCAP, ATP1B4, SYT4, ZMYM5, ODAPH, NUDT13, VCAN,
TRIM41, NIPSNAP3B, UBE2E2, GTF2H3, OVOL2, SDAD1, XRN2, CIMIP6, MPPED1, ANO4, B3GNT9, PCDH11X, GPHA2, ZNF460, NUFIP2, SFRP2, DIPK1A, PCDH11Y, MTHFD1, PAX9, CDH13, KRT10-AS1, C1S, RRM2, LEPROT,
PARP14, ADH7, RNF138, KRTAP13-1, DHX36, RAB3GAP2, ZNF468, GORAB, MCCC2, MAP7D3, AKAP6, TMEM220, DNAJB14, TAF1, PABIR3, LHFPL7, C10orf90, DPH3, BET1, SMARCA2, NOP58, ZIK1, ADPRH, PHKA1, MYOZ2,
ZNF26, ALKBH1, SMAP1, LAMP2, CAVIN4, C1orf141, PDE4C, SYTL5, PURG, CCDC47, TMEM53, KDM4C, CAPZA1, LOX, PPP2R5C, KLHDC1, MTOR, ANKEF1, RAP2C, RB1, METTL15
